Organism: Danio rerio
Source: FishEnrichr library Phenotype GeneRIF
Set type: genes linked to the term through PubMed papers that mention both

Genes (10):
- mmp14b (matrix metallopeptidase 14b (membrane-inserted))
- mapk1 (mitogen-activated protein kinase 1)
- mid1ip1l (MID1 interacting protein 1, like)
- myo1ea (myosin IEa)
- rhoab (ras homolog gene family, member Ab)
- nsmaf (neutral sphingomyelinase (N-SMase) activation associated factor)
- mmp14a (matrix metallopeptidase 14a (membrane-inserted))
- 192346
- ptk7b (protein tyrosine kinase 7b)
- mapk3 (mitogen-activated protein kinase 3)

Gene set: actin cytoskeleton reorganization
